Gene set: pharyngeal pumping rate variant WBPhenotype:0001006
Species: Caenorhabditis elegans
Database: WormEnrichr library Phenotypes WormBase 2018
Set type: genes associated with a phenotype

Genes (9):
algn-10, clk-1, eat-1, frh-1, gar-3, gpb-2, itr-1, lat-1, mec-14
